ATP7A
Homo sapiens, Enrichr library BioPlex 2017

Set type: proteins that physically interact with the named protein or belong to its complex
Resource: http://bioplex.hms.harvard.edu/

Genes (11):
APBB2, C3AR1, CD83, CLEC2D, COG5, COG6, ITM2A, LAMP3, NCR3LG1, RAB29, RPS27
